Gene list: regulation of membrane repolarization
Species: Homo sapiens
Database: Harmonizome dataset GO Biological Process Annotations 2015
Description: Any process that modulates the establishment or extent of a membrane potential in the polarizing direction towards the resting potential, usually from positive to negative. (Gene Ontology, GO_0060306)
Link: http://amigo.geneontology.org/amigo/term/GO:0060306
Set type: biological process

Genes (26):
- GJA1 (gap junction protein alpha 1)
- CAV3 (caveolin 3)
- YWHAE (tyrosine 3-monooxygenase/tryptophan 5-monooxygenase activation protein epsilon)
- CACNA1D (calcium voltage-gated channel subunit alpha1 D)
- KCNE5 (potassium voltage-gated channel subfamily E regulatory subunit 5)
- AKAP6 (A-kinase anchoring protein 6)
- GJA5 (gap junction protein alpha 5)
- KCNE2 (potassium voltage-gated channel subfamily E regulatory subunit 2)
- AKAP9 (A-kinase anchoring protein 9)
- KCNA5 (potassium voltage-gated channel subfamily A member 5)
- ANK2 (ankyrin 2)
- SCN5A (sodium voltage-gated channel alpha subunit 5)
- CAV1 (caveolin 1)
- NPPA (natriuretic peptide A)
- SNTA1 (syntrophin alpha 1)
- SCN4B (sodium voltage-gated channel beta subunit 4)
- KCNQ1 (potassium voltage-gated channel subfamily Q member 1)
- CASQ2 (calsequestrin 2)
- RNF207 (ring finger protein 207)
- KCNE1 (potassium voltage-gated channel subfamily E regulatory subunit 1)
- NOS1AP (nitric oxide synthase 1 adaptor protein)
- NEDD4L (NEDD4 like E3 ubiquitin protein ligase)
- KCNJ2 (potassium inwardly rectifying channel subfamily J member 2)
- KCNH2 (potassium voltage-gated channel subfamily H member 2)
- SCN1B (sodium voltage-gated channel beta subunit 1)
- KCNE3 (potassium voltage-gated channel subfamily E regulatory subunit 3)
